Gene set: chylous ascites
Species: Mus musculus (genes given as human orthologs)
Database: Harmonizome dataset MPO Gene-Phenotype Associations
Description: Extravasation of chyle into the peritoneal cavity. (Human Phenotype Ontology, HP_0012281)
Link: http://www.informatics.jax.org/searches/Phat.cgi?id=MP:0012080
Set type: phenotype
Association: gene-phenotype associations from phenotyping studies of knockout mice
Measurement: association by various assays depending on phenotype

Genes (13):
- ANGPT2 (angiopoietin 2)
- ANGPTL4 (angiopoietin like 4)
- CLEC1B (C-type lectin domain family 1 member B)
- FLT4 (fms related receptor tyrosine kinase 4)
- HEG1 (heart development protein with EGF like domains 1)
- HRAS (HRas proto-oncogene, GTPase)
- NRAS (NRAS proto-oncogene, GTPase)
- PIK3CA (phosphatidylinositol-4,5-bisphosphate 3-kinase catalytic subunit alpha)
- PIK3R1 (phosphoinositide-3-kinase regulatory subunit 1)
- PLCG2 (phospholipase C gamma 2)
- SOX18 (SRY-box transcription factor 18)
- SYK (spleen associated tyrosine kinase)
- VEGFC (vascular endothelial growth factor C)
